Gene set: tgfb3
Species: Homo sapiens
Database: Harmonizome dataset GeneRIF Biological Term Annotations
Description: transforming growth factor, beta 3. This gene encodes a member of the TGF-beta family of proteins. The encoded protein is secreted and is involved in embryogenesis and cell differentiation. Defects in this gene are a cause of familial arrhythmogenic right ventricular dysplasia 1. [provided by RefSeq, Mar 2009] (NCBI Entrez Gene Database, 7043)
Set type: biological term
Association: gene-biological term associations from literature-supported statements describing functions of genes
Measurement: association by literature curation

Genes (8):
- TGFB1 (transforming growth factor beta 1)
- MTHFR (methylenetetrahydrofolate reductase)
- IL1B (interleukin 1 beta)
- TGFB2 (transforming growth factor beta 2)
- TGFA (transforming growth factor alpha)
- ARHGAP29 (Rho GTPase activating protein 29)
- TGFB3 (transforming growth factor beta 3)
- MN1 (MN1 proto-oncogene, transcriptional regulator)
